# FICUS syndrome

Organism: Rattus norvegicus
Source: Alliance of Genome Resources disease annotations
Evidence codes: IEA electronic annotation

An autosomal recessive intellectual developmental disorder characterized by dysmorphic facial features, impaired intellectual development, and multisystem features including cardiovascular, urogenital, skeletal, gastrointestinal, and ophthalmologic abnormalities that has material basis in homozygous mutation in the LSM1 gene on chromosome 8p11.

Associated genes (1):
- Lsm1 (LSM1 homolog, mRNA degradation associated): implicated via orthology, IEA based on LSM1 (Hsa)

Identifier: DOID:0070793
Synonyms: facial dysmorphism, impaired intellectual development, and cardiac, urogenital, and skeletal anomalies; FICUS
Parent terms: is a autosomal recessive intellectual developmental disorder; is a bone development disease; is a heart disease; is a Facies; is a Urogenital Abnormalities
